Curated Gene Ontology annotations of one organism
Evidence codes: ISS sequence or structural similarity

mitochondrial inner membrane (cellular component, GO:0005743)
- MT-CYB (Cytochrome b): located in, ISS

Organism: Antigone antigone
